SR7826
Homo sapiens, Probes & Drugs

Targets (4):
- LIMK1 (LIM domain kinase 1): cellular pActivity 6.33
- LIMK2 (LIM domain kinase 2): biochemical pActivity 6.67; cellular pActivity 6.26
- ROCK1 (Rho associated coiled-coil containing protein kinase 1): biochemical pActivity 5.26
- ROCK2 (Rho associated coiled-coil containing protein kinase 2): biochemical pActivity 5.18
